Relations of Homo sapiens TARBP2 in MSigDB transcription factor motif sets, through Pathway Commons

TARBP2 has its expression controlled by NF1; SMAD1.